# metanephric nephron tubule morphogenesis

Organism: Bos taurus
Source: Gene Ontology annotations
Aspect: biological process
Evidence codes: IEA electronic annotation

The process in which the anatomical structures of a metanephric nephron tubule are generated and organized. A metanephric nephron tubule is an epithelial tube that is part of the metanephric nephron, the functional part of the metanephros.

Genes annotated directly (2):
- LGR4 (leucine rich repeat containing G protein-coupled receptor 4): involved in, IEA
- HES1 (hes family bHLH transcription factor 1): involved in, IEA

Further genes annotated to more specific terms (1):
PKD1

Identifier: GO:0072282
Parent terms: is a nephron tubule morphogenesis; is a metanephric tubule morphogenesis; part of metanephric nephron tubule development; part of metanephric nephron morphogenesis
Child terms with annotated genes: metanephric distal tubule morphogenesis (1)
